# DNA/DNA annealing activity

Organism: Candida albicans SC5314
Source: Gene Ontology annotations
Aspect: molecular function
Evidence codes: IEA electronic annotation

An activity that facilitates the formation of a complementary double-stranded DNA molecule.

Genes annotated directly (4):
- PIF1 (DNA helicase): enables, IEA
- SMC2 (condensin subunit): contributes to, IEA
- SMC4 (condensin subunit): contributes to, IEA
- YCG1 (condensin subunit): contributes to, IEA

Identifier: GO:1990814
Synonyms: DNA reannealing activity
Parent terms: is a single-stranded DNA binding; is a catalytic activity, acting on DNA; is a annealing activity
